microRNA set: CPNE4
Species: Homo sapiens
Database: miEAA, miRTarBase mature

microRNAs (3):
- hsa-miR-148b-3p
- hsa-miR-122-5p
- hsa-miR-335-5p
